Doxepin Metabolism Pathway
Mus musculus, PathWhiz, Enrichment Map gene sets

Identifier: PW000617
Note: members projected from human orthologs

Genes (4):
Cyp1a2, Cyp2d22, Cyp2c50, Cyp3a16
